# glycogen metabolic process

Organism: Homo sapiens
Source: Harmonizome dataset GO Biological Process Annotations 2015
Set type: biological process

The chemical reactions and pathways involving glycogen, a polydisperse, highly branched glucan composed of chains of D-glucose residues in alpha-(1->4) glycosidic linkage, joined together by alpha-(1->6) glycosidic linkages. (Gene Ontology, GO_0005977)

Genes (52):
ADRB1, AGL, AKT1, AKT2, CPS1, G6PC1, GAA, GBE1, GCK, GNMT, GSK3A, GSK3B, GYG1, GYG2, GYS1, GYS2, IL6ST, NHLRC1, NR1D1, PCDH12, PER2, PGM1, PGM2, PGM2L1, PGM5,
PHKA1, PHKA2, PHKB, PHKG1, PHKG2, PPP1CA, PPP1CB, PPP1CC, PPP1R1A, PPP1R2, PPP1R3A, PPP1R3B, PPP1R3C, PPP1R3D, PPP1R3E, PRKAG2, PRKAG3, PYGB, PYGL, PYGM, RPS27A, STK40, TCF7L2, UBA52, UBB,
UBC, UGP2

Link: http://amigo.geneontology.org/amigo/term/GO:0005977
